Relations of Homo sapiens ZDHHC19 in MSigDB transcription factor motif sets, through Pathway Commons

ZDHHC19 has its expression controlled by ATF3.